Organism: Candida tropicalis MYA-3404
Source: Gene Ontology annotations
Aspect: biological process
Evidence codes: IEA electronic annotation

Genes annotated directly (1):
- SEN1 (putative DNA/RNA helicase): acts upstream of or within, IEA

GO term: sno(s)RNA processing
Any process involved in the conversion of a primary snoRNA family RNA transcript into a mature snoRNA (eukaryota) or sRNA (archaea).
Identifier: GO:0043144
Parent terms: is a RNA processing; is a sno(s)RNA metabolic process
